Ubiquitin carboxyl-terminal hydrolase 20 (USP20)
Therapeutic Target Database, preclinical target

Gene: USP20
Synonyms: Deubiquitinating enzyme 20; Ubiquitin thioesterase 20; Ubiquitin-specific-processing protease 20; VHL-interacting deubiquitinating enzyme 2; hVDU2
Class: Peptidase
EC number: EC 3.4.19.12
Function: Deubiquitinating enzyme involved in beta-2 adrenergic receptor (ADRB2) recycling. Acts as a regulator of G-protein coupled receptor (GPCR) signaling by mediating the deubiquitination beta-2 adrenergic receptor (ADRB2). Plays a central role in ADRB2 recycling and resensitization after prolonged agonist stimulation by constitutively binding ADRB2, mediating deubiquitination of ADRB2 and inhibiting lysosomal trafficking of ADRB2. Upon dissociation, it is probably transferred to the translocated beta-arrestins, possibly leading to beta-arrestins deubiquitination and disengagement from ADRB2. This suggests the existence of a dynamic exchange between the ADRB2 and beta-arrestins. Deubiquitinates DIO2, thereby regulating thyroid hormone regulation. Deubiquitinates HIF1A, leading to stabilize HIF1A and enhance HIF1A-mediated activity. Mediates deubiquitination of both 'Lys-48'- and 'Lys-63'-linked polyubiquitin chains.

Drugs by highest clinical status
Preclinical: GSK2643943A
